Disease: coronin-1A deficiency
Species: Homo sapiens
Database: Rat Genome Database disease ontology annotations
Description: A severe combined immunodeficiency that is an actin regulator when mutated results in SCID through inhibition of thymic egress of mature thymocytes into peripheral lymphoid organs.
Identifier: DOID:0060019
Synonyms: CORO1A-RELATED CONDITION; IMD8; immunodeficiency 8; immunodeficiency-8 with lymphoproliferation; SEVERE COMBINED IMMUNODEFICIENCY DUE TO CORO1A DEFICIENCY
Parent terms: is a severe combined immunodeficiency
Evidence codes: IAGP association of genotype and phenotype

Genes annotated directly (2):
- CORO1A (coronin 1A): IAGP from ClinVar; IAGP from OMIM; IAGP from ClinVar PMID:18836449; 2 more
- RHOH (ras homolog family member H): IAGP from ClinVar PMID:25741868; IAGP from ClinVar PMID:28492532
